# Sox9 (SRY (sex determining region Y)-box 9) (part 1 of 3)

Organism: Mus musculus
Source: TFLink, small- and large-scale evidence

Targets (10852):
Brca1, Cradd, Carmil1, Agap1, Cpeb2, Fuz, Akap13, Aldh2, Dstyk, Rab5a, Zfhx4, Ube2q1, Slc38a3, Acsm3, Scly, Zbtb11, Akip1, Daw1, Cacng4, Nfkbia, Zcchc14, Tmem176a, Slc25a4, Cntnap2, Dcun1d4,
Ankrd52, Cfap57, Slc43a2, Klk10, Tmem135, Get4, Dzip3, Xpnpep1, Mmachc, Trit1, Adnp2, Tgfbrap1, Naa16, Mmp2, Krcc1, Cln3, Catsper2, Gatad1, Ptpn12, Khdc4, Nucleolin, Anxa1, Mfn2, Atpaf1, Ptges3l,
Sema3f, G3bp1, Hrct1, Plaat5, Ccdc59, Hoxb7, Zscan29, Hspb8, Dnajb12, Nudt14, Fhl2, Fth1, Gtf2h1, Cc2d1a, Irx2, Tnfrsf9, Zdhhc4, Polr3f, Nup43, Tm6sf1, Anapc16, Mrps31, Zfp1, Meaf6, Map10,
Crybg1, Mrpl40, Kat6b, Tmed9, Arvcf, Samd8, Cbx4, Wbp1, Tcta, Med7, Zfp2, Btd, Lmln, Mt3, Has2, Cd96, Rpl32, Cfap61, Gramd1b, Nedd1, Zfp830, 2510039O18Rik, Prkcsh, Gramd2a, Polm,
Ptpn2, Alyref2, Fxyd3, Emsy, Zfp946, Bmper, Zfpm1, Ntng2, Rad18, Tgs1, Niban2, Arhgef1, Elapor2, Stx12, Clic3, Tbc1d10a, Bub3, Fpgt, Gabra2, Ccng1, Api5, Inka2, Neu1, Nrip1, Gcc1,
Adck1, Slc7a11, Mrpl39, Stmn1, Rrp1b, Pola2, Slc22a23, Ddx42, Lrrk2, Yipf6, Mif4gd, Mrpl15, Cimip3, Rtn3, Zik1, Dph2, Ifitm2, Ints6, Dock7, Rgl1, Ssmem1, Dynll1, Lnpep, Ciapin1, Tnpo1,
Psma7, Smim19, Bcas3, Mpc1, Lmbr1, Sdc2, Ccdc12, Bst1, Ubn1, Celf6, Ttyh3, Ptbp3, Nelfa, Klhl25, Pou2af3, Sdr39u1, Gabrb1, Zfp358, Sir2l1, Zfp827, Coq8a, Pemt, Fip1l1, Dync1i2, Impa1,
Bclaf3, Grhpr, Usp53, Nsmce4a, Dus4l, Fbxo42, Cd300lb, Got1, Golga4, Spty2d1, Lrif1, Fam204a, Cfl2, Zfp109, Rnf135, Plcb3, Rnf126, Oprd1, B3gnt2, Tcerg1, Ccdc83, Ola1, Nkap, Kat6a, Cox6a1,
Pde7a, Cxxc4, Zfp976, Zfp821, Irs2, Ppcdc, Apba1, Poll, Aacs, Nr4a1, Amot, Fgf2, Eif5a2, Dnah17, Eif2ak2, Mmaa, Dhx16, Alg2, Adipor2, Slc43a1, Crip2, Gorasp1, Ggn, Fosl1, Sfrp1,
Neurl4, Pfkl, Psmd5, Ndrg1, Mettl2, Nol9, Pfn2, Pknox1, Sec24c, Tesk1, Sbno2, Trim11, Acads, Nav1, Krt33a, Prkaca, Ift54, Mob3b, Esco2, Anp32b, Hmox1, Atraid, Hmgxb3, Zbtb10, Vgf,
Psmb2, Slc1a6, 4931422A03Rik, Rab5b, Stk32b, Gm20532, Mapk8ip3, H2-Ab1, Sspn, Fhdc1, Cdc27, Gm49486, Mrps17, Pgrmc1, Atxn7l2, F930015N05Rik, Seh1l, Foxf1, Wnk1, Dnai4, Pbx3, Gcnt4, Slc26a11, Zic4, Pkn2,
Echs1, Ranbp2, Ccdc86, Srfbp1, Zranb2, Fzd7, Eapp, Vapb, Anp32e, Zfp101, Cilk1, Apela, Vamp1, Rsrp1, Slc48a1, H2ac13, Optn, Dnm1, Kpna3, Slc75a1, Kirrel1, Gm3625, Arid5b, Mideas, Vipas39,
Fam120c, Zc3h11a, Ctnnal1, Ift46, Cbx2, Ajm1, Mylk, Spata24, Thnsl2, Tbl3, Adcy9, Rad54b, Emc3, Gm9903, Wipf3, Skap2, R3hdm1, Dvl3, Grk5, Tfap2c, Creb3, Mamld1, Zfp595, Acsbg1, Atrn,
Slc45a1, Mri1, Manf, Emc1, Il22ra1, Vwa2, Mea1, Mms22l, Lamc1, Cetn4, Pepf, Spred1, Pym1, Atrip, Kcnma1, Elp3, Smim13, Zfp217, Edc3, Heca, Tsen2, Fbxl20, Vmp1, Rbl2, Cdh10,
Syn1, Ttc39b, Ly96, Gm29609, Cul3, Snrpg, Tmem107, Cyb5r3, Ctu2, Zfp786, Neil3, Cyb561, Krtap1-5, Borcs7, Tnfaip6, Thoc1, Diaph1, Ormdl2, Sf3a2, Pan2, Stxbp3, E2f1, Papola, Gpatch4, Hspa1a,
Gm10447, Srcap, Natd1, Ndufa7, Smyd5, Alad, Shroom1, Dock10, Poldip3, Ranbp10, Lrr1, Aff1, Uap1l1, Zmynd15, Mknk2, Slc9b2, Trappc2, Arl2, Slc1a4, Zfp609, Kremen1, Uqcc4, Pgpep1l, Cpe, Gnaz,
Pter, Ttc27, Tars3, Rbm46, Tmem126b, D8Ertd738e, Ift80, Cpt2, Calu, Gpr27, Mcub, Zfp467, Sec61bl, Cntrl, Mrnip, Lsm14b, Epha1, Rbm27, Ppp1r9b, H1f1, Tbc1d2b, Fasn, Sat1, St8sia6, Arhgap28,
Rnaset2a, Slc9a4, Atxn2, Slc25a30, Bcl2l13, Zfp423, Mkrn3, Pcsk7, Rad23a, Dnaaf19, Fbxo24, Phlpp2, Dip2c, Mrpl12, Phospho1, Smarcd2, Prmt9, Cnot10, Fut2b, Chkb, Arhgdia, Trpv2, Phyh, Nadk, Ahctf1,
Nr6a1, Cldn12, Crkl, Alg6, Slc9a8, Smim10l1, Dclk2, Orc2, Taf15, Ago2, Dusp28, Zfp93, Sec24a, Sgta, Tzmp1, Rplp1, Trappc2l, Tdrd7, Patl1, Zfp868, Mfhas1, Pak1ip1, Phf5a, Slc17a9, Map4k5,
Rps6kc1, Ldlrad3, Adam33, Tmem80, Fam98c, Rnpep, Rps13, Cog6, Snu13, Col11a2, Usp37, Sec31b, Mrps18a, Ccsap, Nub1, Rnf182, Rpusd1, Gm10964, Aqp1, Hexim2, Pikfyve, Ptcd1, Pip4k2a, Sfxn5, Hdhd3,
Socs4, Spats2, Rpa3, Srsf2, Micall1, Zfp472, Ift57, Smarcd1, Col6a3, Emc6, Rtkn, Cog4, Hoxb6, Chchd1, Usp36, Epb41l3, Septin8, Ago1, Grpel1, BC049762, Cdh7, Gm20517, Clock, Tasor2, Exoc8,
Zdhhc7, Ndufa5, Fndc5, Etf1, Mtrr, Unc13b, Fbxw11, Smg7, Galnt18, Hmgn3, Dll3, Rbm17, Acer3, Dsg4, Ablim1, Smim7, Nppc, Slc49a4, Aldh1b1, Tpra1, Derpc, Bbs7, Cyb5d2, Cln6, Hycc2,
Gna15, Mtx2, Arhgef7, Ran, Tppp3, Zfp438, Smcr8, Wnt4, Siah1b, Cyth2, Qdpr, 1810062G17Rik, Pnpla8, Fbxo5, Ddit4l, Naga, Vps45, Il4ra, Kcnn2, Ffar2, Il1r2, Bin3, Rnf113a1, Ralgapa2, Limk1,
Cdc14b, Mef2a, Tacc1, Ncoa2, Rpl12, Orai1, Ptpn21, Srsf7, Adar, Fndc3a, Fam78a, Zmat5, Ndufs7, Fer1l4, Csnk2b, Gm9958, Syne3, Stc1, Morn4, Dnajb2, Myo9b, Mapk10, Uba1, Dynlt1, Trmt112,
Cln8, Rapgef1, Sart3, Rfx2, Prkar2a, Stab1, Mast3, Trim46, Crtc1, Nek6, Prkci, Rnf26, Piezo1, Kcnh1, Dnajc7, Gm7008, Phf14, Dcaf5, Arid3b, Wasf1, Mars2, Bag6, Hint2, Uap1, Kat7,
C1qtnf3, BC106179, Rpp38, Tbc1d8b, Tafa3, Brix1, Dusp14, BC025920, Gar1, Arhgap22, Rbpj, Fkbp1a, Rasa1, Eya3, Tsc22d2, Tbcc, Hmgn5, Cfap77, Cplx1, Dusp1, Zfp954, Septin4, Col15a1, Aif1l, Gm28051,
Vps52, Egflam, Galnt15, Itsn1, Dpm2, Aspm, Spin2c, Zfp960, Pcnt, Zfp637, Got2, Arhgef12, Adgrg1, Gnaq, Nbea, Igfbp6, Tatdn1, Prrg2, Arl16, Myl12a, Fkbp1b, Eya1, Gm10645, Nprl3, Trappc4,
Pelp1, Kdm5a, Ctrc, Hdac1, Urgcp, Hhipl1, Rgs7, Vac14, Esrrg, Nacc1, Pate1, Mcm8, Cdkn2c, Nepn, Anxa5, Iffo1, Ndufb8, Pde8a, Thoc3, Il17d, Desi2, Fbll1, Rnf19b, Col6a2, Coro2a,
Zfp26, Dusp5, Galm, Pebp1, Hspb2, Rheb, Snx27, Hint3, Arhgap33, Cavin4, Fbp2, Pik3r4, Gm10941, Cenpw, Insig1, Chmp2a, Rps3a1, Pnrc2, Rimklb, Gpr3, Pip4k2b, Ly75, Tapbp, Trrap, Fam20c,
Mettl18, Nfkbiz, Rhoc, Mov10, Pin4, Msh3, Ergic2, Sec22b, Ralgps2, Cpt1a, Bhmt2, Ift122, Susd5, Hnrnpa2b1, Smchd1, Rbbp7, Mtor, Lins1, Atp6v1f, Add1, Pigo, Uvrag, Rab3c, Ccar2, Gpatch2l,
Tkt, Carinh, Pth1r, Ccdc162, Rragc, Ext2, Lrch3, Wbp11, Smurf2, Csnk1g2, Fndc4, Ncaph2, Tmem191, Lhfpl2, Fam163b, Cep85l, Nt5c2, Cish, Vsig10, Ttc33, Gpc2, Dcbld2, Ubald1, Gjc1, Sh3gl1,
Hap1, Gpc4, Neu2, Aph1c, A330017A19Rik, Clec14a, A4galt, Fam168b, Spata2, Ywhae, Lrfn3, Dusp12, Prdx2, Stag3, Tsen34, Cdnf, Aldh18a1, Cdip1, Rrs1, Vapa, Ccdc191, Timm8a1, Tent5d, Tdrkh, Slc2a1,
Matr3, Hnrnph3, Ube2o, Qser1, Emc8, Mettl21a, Tekt5, Adam9, Catsper1, Frs2, Gns, Ralgapa1, Ssrp1, Ing2, Hhipl2, Mrpl38, Dusp6, Ppp1r14a, Mrpl57, Naa12, Pou3f2, Ankib1, Fbxo4, Zfp114, Lamp2,
Mrps10, Tox2, Hars1, Dnajb11, Pde4b, Taz, Cdc16, Otud5, Nudt16l1, Tmem59, Scrg1, Megf9, Apol6, Pcdh10, Ier5, Whrn, Ccdc137, Ppdpf, Nynrin, Txlna, Tmed3, Cartpt, Utp18, M6pr, Raf1,
Haus3, Cpped1, Smad1, Diaph3, Hlx, Ak6, Pick1, Prdm11, Abt1, Gm3468, Trp53inp2, Set, Bclaf1, Ccn1, Cdv3, Proca1, Ephb4, Slc4a3, Orc1, Ruvbl2, Fbxl19, Fen1, C730034F03Rik, Abcd2, Wrap53,
Svil, Atg14, Rassf2, Herpud2, Zc3h12c, Alg10, Rapgef3, Erich1, Phex, Krt13, Gm14325, Fbxw4, Prpf4b, Slc38a12, Syt12, Id1, Coq8b, Fggy, Entpd7, Tpbg, Chst8, Pmp22, Kdm4a, Nkrf, Smoc2,
Tns4, Osbpl2, Rufy1, Cdk8, Ptpa, Hnrnpa0, Ppp3ca, Kmt2e, Ydjc, Pdrg1, Sh3kbp1, Arf2, Or4c119, Map6, Lsm1, Zcchc4, Pex11g, Arhgap27, Brd1, Traf1, Gigyf1, Cnot9, Gorasp2, Exoc4, Wdr74,
Klhdc8a, Pycr1, Zbtb6, Cacna1h, Esr1, Atp5mc1, Rnpc3, Ubc, Dph1, Kifc1, Dynlrb2, Defb28, Mthfsl, Arhgap26, Slc11a2, Gtf3c5, Dnajc19, Hsbp1, Spaca6, Trpc6, Fancb, Tmem63b, Phip, Colec12, Krt14,
4930519G04Rik, Pptc7, Trappc1, Cbr4, Ndufs8, Sdc1, Shf, Stam, Sorcs1, Rnf122, Npm1, Tmem220, Atp11b, Pfn1, Slc7a4, Aldh4a1, Itga3, Slc26a6, Ppwd1, Cd1d1, U2af1l4, Cdc40, Cxcl10, Rab11fip1, Pex14,
Tsc22d1, Tmbim6, Spns2, Asph, Aknad1, Slc22a22, Slc45a4, Rbm12b1, H2ac23, Nsd2, Prickle4, Glud1, Plin2, Clcc1, Pip5kl1, Tatdn3, Cds1, Smpd3, Cend1, Dock9, Ass1, Ipo13, Egln2, Msn, Otub1,
Camsap1, Ap4e1, Rassf3, Ivns1abp, Smndc1, Urah, Glyr1, Nr1d2, Ric8a, Aldoa, Sec16a, Dbr1, Ndufa2, Ppm1k, Rufy3, Surf6, Bloc1s5, Wdr59, Cep63, Btf3l4, Lox, Crim1, Large1, Cap2, Micall2,
Tspyl4, Med13, Cox4i1, Rassf7, Edar, Srf, Commd1b, Prdm15, Map4k4, Chtop, Ranbp1, Zc3hav1, Adgrl2, Elf1, Ndrg2, Spsb3, Mapk9, Cnot12, Rnf10, Comt, B3galnt2, Snrnp48, Bad, Jpt2, Erlin1,
Tom1l2, Telo2, Ccno, Esrra, Ttyh2, Mesd, Zkscan14, Cog8, Lysmd3, Czib, Itpk1, Sugt1, Hyou1, Smpd1, Cfap36, Psme4, Nipsnap1, S100a3, Celf1, Pik3ip1, Bud31, Tmem222, Tmem8b, Stap2, Hace1,
Eeig2, Mospd3, Dhx40, Lsm8, Hsp90ab1, Sys1, Smap2, Rcan1, Eif3f, Nek9, Gpx4, Cyfip2, Cmya5, Slc38a7, Grin2a, Jak3, Ttc14, Zfp953, Cdh1, Sec61a2, Marchf7, Lta4h, Negr1, Gatb, Gm28778,
Ccnk, H2ac7, Lrp3, Mpdz, Sim2, Hnrnpul1, Nup107, Ddx47, Fbxo33, Cdkl2, Synj2bp, Ube2e3, Mrps30, Capn7, Pgm3, Atxn1, Adh5, Pld1, Dnajc2, Npffr2, Foxj2, Ccdc163, Celsr3, Col4a1, Fank1,
Plaat1, Lactb, Inpp4a, Faf1, Bag2, Cytl1, Ralgapb, Ccdc102a, Dnajb5, Cdiptos, Acat2, Adss2, Vrk3, Nek4, Arnt, Zfp516, Hmgcs1, Ensa, Atp6v0a1, Rlim, Vnn1, Pithd1, Chsy3, Acvr2b, Mindy1,
Ugp2, Egr1, Ggact, Spon2, Prr13, Pitx2, Hsf2bp, Samd9l, Ndufaf2, Arl8a, Rpn2, Mrpl16, Loxl3, Cobl, Mcm10, Cnpy4, Ripor1, Trpv4, Kcnk5, Cdc25b, Kdm7a, Hdac7, Rps6kb2, Vpreb1a, Tubb6,
Nol4l, Crem, Plekhb1, Pde4d, Arb2a, Impa2, Txndc5, Ino80, Tbcd, Tlr1, Ldb1, Klhl22, Cnksr2, Dclre1c, Gas1, Rtl8c, Katnb1, Pced1a, Gapdh, Tnfaip8l2, Gmpr2, Sec14l5, Pola1, Ubr1, Cnot6l,
Zer1, Drd4, B3gnt5, Coq2, Tmem62, Dgkq, Inip, Sh3bp4, Krtcap2, Efna4, Ss18l1, Slx4ip, Cdc26, Neurl2, Pnkp, Rdh13, Dio2, Txnl1, Sowahc, Sf3a3, Ttll12, Coq7, Oxnad1, Bdkrb1, Trappc6a,
Timm44, 4930408O17Rik, Dcaf17, Cyren, Irx5, Nr2c1, Enox1, Bid, Tepsin, Med20, Bola2, Zfp212, Marchf6, Sowahb, Sema3a, Odaph, Dsg3, Aldh16a1, Poc1b, Rdm1, Plcb4, Tpcn2, Adnp, Zfand4, Zfp426,
Atp5f1c, Taf8, Ptpru, Ctsl, Spsb4, Rabggta, Ddx46, Dnajc17, Abi1, Amdhd2, Tcf3, Zfp729a, Ezh1, Has3, Ddi2, 4930523C07Rik, Ankrd34a, Plch1, Atad2, Ascc3, Rps6ka1, Kbtbd2, Lemd2, Etnk1, Tnfrsf14,
Sdc3, Tut1, Cldn10, Cep95, Plekhg3, Itpr3, Ccdc122, Pcmtd1, Armc8, Nrxn1, Acad9, Fyco1, Cnot8, Gclm, Vps41, Pde12, Tmem97, Ostf1, 9430015G10Rik, Pfkfb2, Wdr24, Lpp, Commd3, Cd80, Nme9,
Nhs, Tefm, Tspyl2, Gnl2, Srd5a3, Fam161a, Pcdh1, Sema4g, Zfp551, Csnk1e, Soat2, Mettl26, Wdr6, Rad54l, Pds5a, Hfm1, Nup205, Cdk10, Abca4, Foxp2, Rmi2, P2rx5, Polq, Polr1e, Sh3bp5l,
Dnase1l1, Cdk4, Zc3h4, 4933424G06Rik, Tmem144, Erlin2, Nt5e, Dtx1, Pnrc1, Gmds, Parp4, Cdca2, Nkx2-1, Xpo4, Scn1a, Xylt1, Nfe2l1, Pinx1, Lamp5, Wdr91, Chm, Sfr1, Cpd, St3gal4, Zc3h8,
Gprc5c, Ing3, Nox4, Hoxc6, Wwox, Paxip1, Fxn, Cntf, Htr7, Cdk2, Kif14, C1ra, Top3a, Dcun1d2, Gpr135, Ccdc71, Kbtbd7, Tmem270, Ghr, Gmnn, Egfr, Ppp2r1a, Cdyl, Ppp1r35, Chi3l1,
Pdgfrb, Itm2b, Ptms, Uckl1, B9d2, Lacc1, Necab3, Arfip1, Htra2, Stat5a, Poglut1, Ttc12, Gtpbp4, Cdyl2, Crip1, Suclg2, Lepr, Rbm4b, Pno1, Dmac2, Parva, 6430548M08Rik, Ca14, Ppp1cb, Nsd3,
Rab11a, Dsg2, Mix23, Ric1, Mrfap1, Lrp6, Vdac1, Ptpn1, Abat, Tmem41a, Klhl34, Plag1, Mrps28, Ado, Ccz1, Ddx54, Mrpl35, Guk1, Tet1, Batf2, Lyrm9, Larp1, Lrba, Nolc1, Gpr108,
Mapk1ip1, Sptlc1, Psmd9, Fgfr3, Cldn34c1, Ergic3, Rps21, Zfp202, Polr1has, Saal1, Fars2, Ppp1r13b, Cast, Ppfibp1, Zdhhc15, Yaf2, Nadsyn1, Coxfa4, Zbtb45, H2bc18, Kank3, Golga3, Hspa2, Rab7, Stat5b,
Bnip3, Ccdc28a, Sanbr, Mpnd, Gse1, Sgip1, Kbtbd12, Tsc22d3, Kpna1, Sf3b1, Sema5b, Dnajc11, Phf21b, Rusc2, Misfa, Exoc3, Pdlim4, Ube3b, Rps23, Taok1, Naa50, Saraf, Spire1, Zfp771, Hes1,
Fbf1, Arhgap35, Copa, Smo, Herc2, Nebl, Spry2, Gap43, Xxylt1, Uchl5, Ank3, Itga4, Nipbl, Cstb, Zmynd19, Irf8, Bhlhe40, Prss32, Filip1, Ctxn2, Per2, Etv6, Cenpa, Dtnb, Zfp329,
Sack1f, Mid1, Eef1d, Tbc1d19, Arf1, Eif2b4, Syt1, Col11a1, Trim41, Cldnd1, Dmxl1, Zfp809, Necab1, Gsn, Elovl5, Hbp1, Pcbp3, Cdca7, Mest, Ccdc127, Tgfbr3, Usp12, Slc38a8, Numb, Dpf1,
Nos2, Smg6, Tmem178b, Gm20422, Exosc5, Mecp2, Copz1, Rbm48, Nup153, Krtap5-4, Fancg, Ccdc88a, Fnip2, Kpna4, Dkkl1, Cited2, Proser3, Srsf3, Rpp30, Slc13a4, Lyrm7, Niban1, B3galt1, Rsrc1, Ggt6,
Atp1b2, Clasrp, Ifngr2, Atp8b1, Plekhg2, Elovl7, Srp68, Slc35a4, Il4i1, Asic3, Strip2, Maip1, Lsp1, Plekhm1, Rsph3b, Rnf103, Asphd1, Ubac1, Idh1, Pex11b, Fhl3, St14, Foxd2, Rps11, Nsun2,
Prob1, Ddx51, Atp2a3, Gapvd1, Lrrc4c, Krt18, Tspoap1, Mpv17l2, Trio, Mprip, Cog7, Atp5f1b, Gorab, Prf1, Fads3, Pheta2, Spc25, Pold4, Hsd17b12, Nkapd1, Slc23a2, Nkd2, Eif5, Zfp68, Nup42,
Wfikkn2, Ttn, Wwp2, Appbp2, Tmem50a, Etv3, Sec11c, Selenot, Nup93, Stat3, Pip4p2, Dhrs9, Sort1, Snd1, Suox, Cxcl2, Ifnar1, Fkbp3, Napepld, Epc1, Rnf11, Atf6, Dnah11, Itfg1, Adgrb3,
Hadha, Lpar2, Fam221b, Fdxacb1, Hltf, Sim1, Nop14, Vps13d, Hsp90b1, Ube2e1, Fam53a, Ptgr2, Khdrbs2, Uba7, Golgb1, Wls, Gba2, Coasy, Tpx2, Ccdc92b, Hspa8, Nfxl1, AU041133, Elof1, Acat1,
Col26a1, Parg, Wscd1, Tecpr2, Pcp4, H2-T22, Safb2, Gramd1c, Psmd6, Cdk2ap1, Ppp1r3c, Habp4, Cul1, Jpt1, Gale, Troap, Nfkb2, Zfp956, Rcbtb1, Kmt2b, Dvl1, Il31ra, Prdm4, Rabac1, Mvd,
Ifitm10, Mroh8, Cd63, Dmac1, Pskh1, Tardbp, Tubd1, Slc2a10, Rgs3, Nifk, Alpl, Ppp3cb, Ddhd1, Bfar, Rbm15b, Arpc3, Ctu1, Ik, Ints11, Alas1, Fsbp, Ubxn8, Zfp759, Gm20403, Dnajc16,
Grm8, Zfp708, Spa17, Plpp2, Ccnt2, Rad54l2, Psma1, Armcx5, Slc60a2a, Fcgbp, Gm11992, Ksr1, Lama4, Chchd2l2, Srbd1, Rtn4ip1, Ndufaf1, Klhl28, Sbk1, Mob3c, Rtf2, Mrpl10, Lrp8, Emg1, Tsku,
Luc7l2, Wdr26, Kdm6a, Baz2b, Mrps15, Asb1, Trdmt1, Tmco1, Lelp1, Slc16a3, Gtf2f2, Tmem151a, Nat9, Tmub2, Ipo4, Celsr2, H2bc9, Cep57l1, Mgrn1, Ank2, Ficd, Kash5, St6galnac3, Harbi1, Cbfb,
Wdfy1, Ktn1, Ptprm, Pfas, Asxl1, Asl, Bcl6b, Mrpl33, Ppp1r8, Plekha1, Gdpgp1, Rnf121, Mast2, Farp2, Atp6v0d1, Pik3r2, Dtd1, Rhpn2, Sh3bgrl3, Tatdn2, Nfrkb, Slc7a10, Tnks2, Polr3a, Plcg1,
Fam91a1, Dcaf15, Cerk, Srr, Oma1, Rpap3, Rab11b, Prpsap1, Mydgf, Smc1a, Clk2, Ammecr1l, Etl4, Pgrmc2, Ubr4, Wdr19, Cggbp1, Galr3, Tas1r1, Elovl2, Commd9, Amigo3, Arhgef11, Cntrob, Cpne2,
Supt16, Tiprl, Lhb, Zfp367, Tdg, Fcf1, Zfp385b, Rnf113a2, Naxe, Dapk3, Asns, Kmt2d, Ankrd13d, Prcc, Oxld1, Nhlrc3, Mall, Atp11c, Odad3, Cacnb3, Enpep, Uspl1, C2cd2l, Mycl, Apc,
Sash1, Dnah6, Calr, Numbl, Mtmr6, Zfp128, Nup133, Ubr3, Dnajc24, Atg13, Cfap54, Rassf5, St13, Dis3, Gatc, Rnft2, Psmg3, Znfx1, Zranb3, Khnyn, Amfr, Rnf215, Cep76, Gsk3a, Tspan3,
Cdc34, Gcdh, Nup50, Pik3ap1, Tmprss6, Farp1, Inpp5k, Tollip, Rnf31, Psmb3, Rnf39, Lcor, Prss23, Relt, Mrpl48, Cacng7, Camk2d, Cxcl14, Ido2, Ss18, Fis1, 5730596B20Rik, Npdc1, Dgkh, Pmp2,
Pip5k1b, Zbtb7b, Naa35, Nsf, Gtf3c2, Pacrg, Rps18, Grk2, Ppp1r16b, Stk35, Fbln7, Pbx2, Rapgef6, Asic1, Irf2bp1, Cers3, Eml3, Knop1, Gm28557, Acsl4, Rnaset2b, Spsb1, Snapc2, Elob, Mcf2l,
Tubb4b, Ptpn4, Cacul1, Ahnak, Igsf5, Litaf, Tacstd2, Xrcc3, Anapc13, Avl9, Nagk, Dus2, Scube2, Irgm1, Sergef, Rpl31, Oxsm, Rtl3, Bud13, Wdr54, Apaf1, Cited4, Polr1g, Ppp2r2a, Spaca7b,
Msi2, Sdc4, Slc38a4, Prkaa1, Garem2, Nt5c, Apol8, Zfp428, Sccpdh, Ccnd3, Serpinb10, Arfgef1, Vegfb, Ist1, Snorc, Tssc4, Klrg2, Fam78b, Prex2, Psen2, Ccnl2, Zfand3, Atxn7l3b, Afg1l, Tbc1d14,
Cd14, Mtrex, Fbxo6, Psmd4, Gtf2f1, Zfp607b, Ppp1r11, Auts2, Fut8, Dnah9, Coa3, Rps14, Sgcd, Ppp2r2b, Ppp1r26, Afp, Rarg, Usf2, Mettl25, Gpr88, Erp29, Pgghg, Nlrp2, Odr4, Slc19a2,
Gm527, Ppm1d, Bahcc1, Hspd1, Susd6, Irf5, Rpl35, Megf6, Letm1, Atp2b4, Psip1, Cog1, Gabra4, Maff, Lrig1, Gdap2, Trap1, Il21, Ppp2ca, Rdh5, H2bc4, Riox1, Drosha, Cebpa, Ndufc1,
Rgs17, Pnp, Iapp, Pafah1b3, Nucks1, Dcakd, Mex3b, Coro1c, Bcl2l11, Exoc1, Gm12258, Ucp2, Ssbp1, Klf14, Aar2, Chaf1a, Perp, Ift22, Fzd4, Zkscan1, Gtpbp1, Ube3a, Stard7, Bbs2, Lrrk1,
Pik3r1, Ube2w, Ccl9, Tbc1d17, Lrpprc, Kdelr1, Arpc1a, Ppig, Ddx18, Foxc1, Elf5, Slc46a3, Farsa, Etaa1, Ptpdc1, Zfp788, Slc61a1, Cacybp, Wdfy2, Txn2, Elf4, Taf11, Ptprs, Ino80b, Raver1,
Fbxo43, Hsf1, Eif2s2, Phax, Fam161b, Tob2, Slc12a9, Rab18, Rdh11, Nudt5, Ube2m, Ugt1a6a, Fkbp5, Inpp5b, Dapk1, Slc25a16, Far1, Morn2, Sack1c, Pigh, Bcl7c, 1810049J17Rik, Cacna1c, Lig1, Fbxl12,
Ctla4, Ppp4r2, Poglut3, Ect2, Atrx, Dot1l, Serinc5, Gfra3, Mnmip1, Rab3d, Ppp6r1, Gabpb1, Asf1a, Ptpn3, Tmem11, L1cam, Pdzd9, Neurl1a, Bbs5, Tnfrsf11b, Commd7, Aff4, Twf1, Aqp7, Rpl18,
Gemin2, Slc19a1, Tmtc1, Msantd2, Ly6e, Btg3, Abhd10, Arl4c, Runx2, Dlst, Zfp169, Lyset, Rbm15, Gcnt2, Ppargc1a, Galc, Kcnc4, Ubqln2, Mfn1, Usp6nl, Mcl1, Cacna2d1, Fbxw9, Yrdc, Eef1akmt1,
Gpr180, Rad21, Fto, Faap24, Luc7l, Noxo1, Nprl2, Nedd4l, Bet1l, Gpatch3, Cdc42se1, Sardh, Zfp24, Tut7, Ncln, Tom1, Plcd4, Sppl2a, Cdk9, Diablo, Atp6v0c, Tmcc3, Slc5a6, Mapk8, Chst13,
Rnf166, Dus1l, Mus81, Vps11, Nars2, Xkr5, Ptpn14, Asrgl1, Kcnj8, Mat2a, Rcn3, Ankrd13b, Mapk1, Ppp4r4, Siral2, Zdhhc3, Pdcd11, Tmem165, Skil, Mthfsd, Hcfc1, Vma21, Fam186b, Pcbp2, Cthrc1,
Lrch1, Ppara, Tyw2, Pogz, Klf3, Khdrbs1, Cnpy2, Pgk1, Snapc4, Gm29394, Ythdf3, Ets1, Xpnpep3, Snx29, Dram1, Cnn3, Sp3, Slc25a46, Rasl12, Crbn, Mxd4, Kdm4b, Nsun6, Reps1, Lzts2,
Uxt, Zfp382, Mafk, Ep400, Sltm, Lrrc24, Zfp526, Sae1, Peds1, Spdya, Sestd1, Lgr4, Sgsm1, Tecr, Hira, Dsel, Dync2i1, Rmdn1, Acss2, Bub1b, Chrac1, Zfp629, Cep192, Smarce1, Ninj2,
Pcyt1a, A930004D18Rik, Ncbp2, Kirrel2, Nras, Cnppd1, Zfp672, Mzf1, Gemin8, Sptssa, Clcn3, Zfp455, Emilin1, Iscu, Drc8, Cables2, Foxj3, Map9, Dctpp1, Zfp696, Rap1b, Exoc7, Samd1, Ebag9, Tbxas1,
Zbtb42, Iftap, Abi3, Gabpb2, Rhbdl2, Alox5, Med30, Pars2, Kif2c, Pgap3, Prmt2, Ubxn4, Paf1, Ntn3, Myh14, Bmp7, Amz2, Lpin1, Col19a1, Zfp36l1, Psmd14, 2410002F23Rik, Umad1, Dnajb4, St8sia1,
Myb, Septin9, Lmtk2, Iqcg, Tmem260, Ppp2r5b, Zcchc3, Antxr2, Abl1, Emid1, Upf3a, Immp2l, Plpp5, Mier1, Mettl5, Smpd2, Rrp8, Tmem131l, Csde1, Rap1gds1, Fbxl13, Eno4, Hras, Ece1, Gm14326,
Rpl8, Top1mt, Pigp, Ywhaq, Pde7b, Rsrc2, Gpr173, Epb41, Lbp, Rps6kb1, Txlnb, Ssr3, Thnsl1, Plekhg1, Rexo4, Cbx8, Wdr82, Arih1, Bambi, Akap5, Fnbp4, Nkain4, Hdac10, Abhd3, Wdr45,
Mtbp, Ccdc177, Rbm14, 6820408C15Rik, Rab3a, Foxs1, Adam23, Dusp18, Rps17, Ppox, B3galt5, Sephs1, Trappc13, Tpp2, Lmnb1, Brd3, Nbr1, Pigu, Caap1, Calml3, Vrk1, Scp2, Polr2j, Fhip2a, Styxl1,
Adamts17, Mttp, Alyref, Hdhd2, Phf6, Hectd2, Hikeshi, Abcg2, Ttk, Secisbp2l, Xrcc1, Atp5if1, Thap3, Tap2, Iqck, Hexb, Cul5, Mtcl1, Ggt7, Scmh1, Camkk2, Trim14, Zrsr2, Otulinl, Plp2,
Dnah1, Dvl2, Slc2a6, Zfp618, Tmem125, Cd99l2, Ttbk2, D3Ertd751e, Il11ra1, Kctd2, Sesn1, Zfyve16, Metap2, Them4, Srsf4, Ybx2, Rtl8b, Btg2, Uggt1, Gpatch1, Hnrnpl, Vmn1r21, Espn, Ltbp2, Ncstn,
Tssk6, Hoga1, Zfp760, Fam219b, Bcl7a, Fam53c, Fbxo27, Ctc1, Wnt9b, Ptk2, Trim13, Zfp473, Deptor, Eps8l2, Commd6, Rybp, Pqbp1, Mpp7, Noxa1, Tuba1a, Vim, Akt2, Mblac2, Pals2, Hsf4,
Kcnd3, Asb13, Clasp2, Nell2, Clpp, Anxa3, Mef2d, Rpl23, Vmac, Chid1, Dcp1b, Ubxn2a, Edrf1, Opa1, Trub1, Helq, Rad17, Bltp3b, Smim5, Hlf, Zfp28, Sdf2, Usp24, Rgs20, Bpifc,
Zfp518b, Capn1, Plk3, Iqank1, Gfer, Efcab12, Kdm4c, Rbbp6, Hspbp1, Bcl7b, Dnlz, Gng7, Sh2b3, Synj2, Fgf7, Cmtm4, Ltb4r2, D930048N14Rik, Zfp46, Snrk, Pwwp2b, Cc2d1b, Airim, Dpy30, Abhd16a,
Sparcl1, Chmp4b, Ahcy, Gm6034, Usp47, Rell1, Polr3d, Ampd2, Tuba1b, Sos2, Ofd1, Zfpl1, Cltb, Hoxa4, A730061H03Rik, Ppp4r3b, Use1, Ankrd44, Raly, Tprn, Epo, Bag3, Usp22, Arl15, Ptch1,
Apobec3, Rab23, Hdac5, Scrn1, Ube4a, Gde1, Nptn, Ttc21a, Zc3h6, Gosr1, Dcaf11, Map3k15, Cdk17, Hells, Rab3il1, Lrrc8a, Eif1, Lamc2, Krt6a, Aldh1a3, Cpsf3, Rbx1, BB014433, Abcg1, G2e3,
Lmo2, Dnajc1, Cadm1, Myo9a, Smarcb1, Ddit4, Atg4c, Setx, Orc3, Chchd3, Shisa5, Mrrf, Rbm18, Ubash3b, Qtgal, Rpp14, Srgap1, Gak, Ncapg, Tigar, Ddr1, Psd4, Vcf2, Dmxl2, Zhx3,
Ankmy1, Rb1cc1, Pex19, Pou2f1, Nmral1, Scube3, Sde2, Sybu, D330020A13Rik, Vamp4, Uqcrq, Zfp335, Itga5, Rgs16, Wwc2, Smad6, Vamp2, Dhrs7b, Cdh3, Smarcc2, Morf4l2, Lrrc28, Cox8a, Usp8, Gna11,
Ugt8a, Ttc41, Riok3, Letmd1, Mfap3, Zxdc, Depdc1b, Crk, Esf1, Wdcp, Yy2, Pagr1b, Preb, Cenpl, Dock4, Hoxa3, Mphosph10, Fosl2, Cdh4, Tufm, Zfp558, Itch, Ca2, Dcun1d3, Elavl1,
Snrpa, Zbtb43, Zfp280d, Cdc123, Ccdc82, Peg12, Fkbp9, Tbc1d1, Atp5mj, Ppp1r12c, Man1a2, Stx11, Nme7, Med19, Phpt1, Sin3b, Triqk, Mtx1, Pcgf3, Gng10, Obi1, Wdr83os, 1810024B03Rik, Slain2, Tmem60,
Zfp867, Csnk1a1, Rerg, Mgat5, Cmss1, Hmgxb4, Prune1, Relch, Tsc1, Syt16, Maskbp3, Trmt1l, Cnnm3, Srpk2, Cep290, Pias4, Med12l, Bbs9, Nat10, Dhx33, Scn1b, Entpd6, Caprin2, Dock3, Klhl36,
Recql, Slc9a7, Dhx34, Cirbp, Mcm7, Amdhd1, Tars2, Mbip, Tbccd1, Tbc1d31, Gm21974, Gnb4, Rpl5, Olfml2b, Tm9sf4, Slc7a6os, Pts, Osbpl5, Zfyve19, Glrx3, Arpc2, Pgap4, Eme2, Slc24a3, Morn5,
Scfd1, Defb1, Mrpl45, Fmnl3, Trp53, Eral1, Ube2t, Sdhd, Stard10, Ndufs2, Ube3c, Coa4, Slc25a39, Anxa6, Tmem266, Arhgap21, Nrxn3, Lonrf1, Mapt, Cyp4v3, Slc37a4, Hormad2, Tmem178, Rpgr, Gm10549,
Rnf150, Tex15, Shc1, Gm10719, Timm22, Jak2, Ccne2, Zeb2, Krr1, Ndufaf8, Fbxo8, Psenen, Pabir1, Ttll7, Grb10, Aox3, Magohb, Kras, Pik3r3, Gramd4, Lztfl1, Nsun5, Trim35, Krtap4-25, Syt7,
Dlat, H2ac20, Wnk2, Clint1, Nlgn3, Prpf40a, Pigyl, Rrp36, Capzb, Zfp971, Kif15, Setd1b, Fam72a, Rasgrp3, Idh3a, Sik1, Npat, Hsd17b14, Blm, Rgs9bp, Trip10, Pde5a, Map4k1, Entpd1, Serhl,
Nfic, Ap2m1, Ccdc73, Rbp7, Vangl2, Osbpl3, Omd, Tinf2, Itprid2, Tomm20, P2rx7, Lrrc1, Zfhx3, Birc2, Prkca, Pgam5, Cebpz, Slc38a6, Ppp4r1, Coq6, Rfwd3, Pdzrn4, Efcab11, Setd3, Aprt,
Ttll1, Kcnj12, Saxo6, Snrpb2, Zbtb38, Mocs3, Klhl42, Kctd6, Crebzf, Mtmr3, Adamts16, Rsf1, Thsd7a, Kantr, Gnai3, Gstm5, Zfp593, Nek1, Sppl2b, Fam162a, Klc2, Wfs1, Rc3h1, Dpy19l4, Cdr2,
Rfx1, Nr2c2ap, Dsp, Chst3, Cd34, Snrpd3, Chchd6, Msx1, Kif23, Ndufaf6, Hck, Tnfsf13, Zdhhc21, Atl3, Cnnm4, Wwp1, Tmbim4, Hspa14, Akap9, Mterf3, Trp53rkb, Mctp2, Pan3, Cib4, Acss3,
Rnf32, Ntrk1, Ccdc6, Lrrc47, Tcea3, Wdr38, Tspan13, Tmem52, Ddah2, Asb4, Plod2, Dyrk4, Dennd2c, Ddx59, Dnaja1, Gm27021, Faap100, Mlh3, Taok2, Tmed5, Kat14, Mettl8, Ccdc18, Creb3l2, Ube2a,
Agfg1, Tex2, Stip1, Pradc1, Med14, Lin54, Zpr1, Dab2ip, Unc5cl, Tnni3, Urod, Peli3, Tada2a, Bcat2, Trappc11, Mcfd2, Rgs6, Ptprd, Pdcd5, Cdk19, Gtf2a1, Alox15, Tcea2, Hif1an, Pcdh17,
Wasf2, Dtymk, Gfpt1, Ints7, Dnm1l, Atp6v0d2, Slc25a28, Skp2, Il17b, Pnn, Clvs1, Gng5, Tmco4, Ythdf1, Gcsh, Rnaseh2b, Polr3gl, Rab13, Prpf8, Prss46, Emx2, Cdca8, Vstm2a, Znhit1, Dnajc3,
E2f6, Sil1, Ppic, Elavl2, Rwdd2a, Ptger1, Gpaa1, Sapcd2, Gin1, Topaz1, Mrpl21, Sipa1l1, Cgas, Hscb, B4galt6, Crtac1, Ercc4, Ehd3, Paics, Gm42878, Gpr153, Acbd3, Tbc1d22b, Sprr3, Rere,
Sema5a, Coa8, Tlk2, Lcmt2, Thap4, Arhgef28, Tfdp1, Rpl7, Cttnbp2nl, Ociad2, S100a13, Jam2, Dnajc5, Lbhd1, Appl1, Vcf1, Dazap2, Limch1, Mkrn2, Supv3l1, Rasl2-9, Prkar1b, Mbd6, Wdpcp, Rtn4,
Hgs, Map3k12, Dnajc10, Ubp1, Hyal3, Pdlim2, Cfap20, Lpar3, Zfp11, Drp2, Cenpb, Hsp90aa1, 1110004F10Rik, Exosc1, Fkbp4, Gypa, Spout1, Kdm1a, Emilin3, Ppp1r7, Rhbdf1, Oxct2b, Noa1, Fam81a, Pals1,
Prdx6, Lmcd1, Sigmar1, Krtdap, Klhl26, Josd1, Ppp1r37, Tbl1xr1, Zfp747, Capns1, Tnfaip1, Zfp704, Rhoj, Calml4, Scaf4, Zfp652, Me2, Timm17a, Slc35a2, Fam220a, Notum, Ube2z, Zscan21, Nf1, Pou4f1,
Prr14, Pitpnc1, Bahd1, Bms1, Atp6v1a, Svbp, Hmces, Sh3bgrl2, Zfp800, Sik2, Fxyd2, Ssc4d, Hddc3, Lig4, Tax1bp3, Spry1, Traf3ip3, Sec23ip, Atg4b, Gnal, Bend6, Zfp292, Chpf, Mrpl37, Klc1,
Cntnap3, Rac1, Slc25a13, Ap1g1, Hspa4l, Srsf1, Fndc1, Mtfp1, Dpm3, F2r, Plin3, Itgal, Zfp7, Ptprz1, Dhx36, Nap1l4, Araf, Sh2b1, Calr3, Fbxo22, Fbxl17, Bmf, Fam171b, Atf1, Slc1a1,
Kxd1, Npc1, Kcnc3, Cavin3, Smarcal1, Atad5, Ca13, Tbc1d16, Ptch2, Katnal1, Lpin3, Rbm39, Tsen54, Mnt, Anks3, Zfp296, Dclre1b, Dolk, Tktl1, Tmem167, Ppan, Cenatac, Spcs2, Cuedc2, Zpbp,
Ubap2, Timm9, Adgrv1, Rbmxl1, Pid1, Snrnp25, Prpf3, Oxa1l, Grin2b, Tnk1, Insc, Ccdc15, Cbarp, Ufsp2, Zfp655, Gm6658, Tanc1, Man2b2, Zmynd12, Rnf128, Brf2, Arl6ip1, Cmas, Flcn, Ogg1,
Cdon, Cisd3, Cftr, Ppa1, Ewsr1, Eif4enif1, Zfp787, Mta2, Rxrb, Ptafr, Eloa, Bbx, Galnt7, Tmco6, Ei24, Txnrd1, Opcml, Cgnl1, Cuta, Stx6, Elk4, Cryzl1, Cacng6, Spin1, Trappc3l,
Ubr2, Fzd8, Macf1, Galnt16, Zfp35, Mapk6, Mmd, Tor1aip2, Map2k4, Fbxo48, Vps18, Oprk1, Glb1l, Ldlrap1, Exosc7, Tcam1, Dhodh, Cnn2, Clec2d, Kiaa0100, Zmiz1, Slc25a26, Rbm5, Gpank1, Sp1,
Wdr47, Zfp276, Ash1l, Bmpr2, Etfa, Eprs1, Evc2, Zcchc8, Tnfaip8, Clcn5, Lbh, Ripk1, Ogt, Pakap, Aatk, St3gal6, Megf10, Rsad2, Clip1, Atg3, Ezh2, Zfp185, Nbeal1, Lyzl4, Cdk6,
Znhit2, Ebf2, Sdad1, Rnf38, Zfp667, Slc39a13, Chsy1, Camta1, Kctd9, Ap2a1, Rhot1, Snf8, Lrpap1, Ncmap, Rasa4, Exosc4, Unk, Tysnd1, Srrm4, Als2, Zfp81, Tmprss7, Cep41, Spink6, Ncoa5,
Lxn, Taldo1, Pla2g5, Glmn, Vcpkmt, Osgin2, Spg7, Ltn1, Zfp157, Cops3, Dpp4, Tas2r131, Rnf8, Fam117b, Banp, Ccdc124, Fam107b, Gli1, Tfdp2, Pmaip1, Dgcr8, Sgpp1, Chmp3, Tipin, Ptpn6,
Apbb3, Phyhd1, Inhba, Etv1, Nucb1, Nubpl, Erg28, Xpo1, Rhobtb1, Tmem19, Mad2l1bp, Zfyve26, Uxs1, Ube2q2, Rsbn1l, Uri1, Egf, Sorcs3, Zswim9, Rars1, Gm20431, Afmid, Aak1, Dlgap1, Clptm1l,
Map2k5, Haus2, Stk25, Mark2, Trip13, A730071L15Rik, Bola3, Irf2, Polr2a, Ugt2a1, Atg2b, Anln, Pde1b, Ralb, Cdca3, Zfp40, Slc25a20, Uba6, Lrrc42, Mcur1, Ramac, Lrrc73, Kif9, Akap1, Extl3,
Zfp365, Wdr33, Fam227b, Emd, Senp6, N4bp3, Isoc2b, Prom1, Zmym4, Nsmce1, Trmt61a, Mrpl22, Jhy, Grm4, Angel2, Bnip2, Trim28, Shb, Abhd5, Tsga10, Atp6v1h, Tmem267, Kif2a, Dctn6, Slc39a2,
Dgcr6, Kdm5c, Gnl1, Pla2g7, Dnajb3, Apba3, Axdnd1, Arl8b, Cep57, Armh4, Ggta1, Caprin1, Trim68, Rbmx2, Cux2, Cul2, Mpdu1, Utp15, Selenos, Ankrd6, H2-T24, Fam187b, Mrps9, Glrx, Cyp4f13,
Gm16253, Bsn, Vps37a, Fas, Tm4sf1, Mgst2, Top1, Mageb3, Ercc6, Sntb1, Zfp119b, Fbxw10, Ilkap, Atl2, Slc46a1, Cct7, Xtbd1, Lrrc14, Klhdc2, Sdhaf2, Uqcrfs1, Slc6a21, Dennd6b, Sec22a, Kcnj2,
Ranbp3, Chek1, Coa6, Abr, Rhbdd3, Msl3, Dse, Cdca5, Cbll1, Toe1, Myo6, Zbtb7c, Sgpl1, Gm43738, Ing5, Dbt, Gpx1, Mcts1, Glis2, Sertad2, Bloc1s2, Actn3, Ppp2r5e, 2610008E11Rik, Sntg2,
Cdan1, Spast, Pdhb, Srp9, Gprasp1, Ifngr1, 2210016L21Rik, H2ac22, Kctd21, Prmt5, Ckap2l, Sh3bp2, Mixl1, Xrcc2, Amd1, Ankle2, Slk, P4ha1, Bckdk, Llgl2, Mettl15, Atp5pd, Cip2a, Dynlt5, Ptrh1,
Chst11, Crot, Ints10, Trappc8, Sirt2, Sra1, Wdr81, Eef1g, Cox20, Tmem18, Tsnax, Naf1, Atad3a, Stxbp4, Vcam1, Fem1a, Kdf1, Fgfr2, Cfdp1, Micos10, Desi1, Asb2, Wtip, Sqle, Entr1,
Itgav, Lpgat1, Bok, Tnrc6b, Net1, Wtap, Copb2, Fastkd2, Disp2, Fhod1, Rnf227, Slc30a1, Dnajc30, Abca3, Gzf1, Mmp3, Eif2a, Arhgef39, Tmem170b, Mob2, Gm21983, Qki, Fam89a, Gpkow, Shoc2,
Cnot7, Ccdc77, Kmt2a, Chd8, Trpm2, Dio3, Med25, Enah, Ybx3, Cry1, Cdk5rap2, Abcc4, Rpl6, Gsto2, Hnrnph2, Vps53, Pogk, Rusf1, Pask, Slc15a4, Plxdc2, Ccdc51, Eif2ak4, Scarb2, Tmem101,
Mal2, Ces1c, Spdl1, Cox11, B4galt2, Tcte2, Pigs, Kif20b, Trim24, Mapda, Itpa, Mocs1, Abcc1, Zkscan5, Slc35d1, Nsun4, Evi2a, Creb5, Ccdc174, 9130213A22Rik, Snx3, Stk11, Grm3, Zap70, Mrm2,
Rcor1, Ostc, Plbd2, Stim1, Ndufb3, Kmt5b, Dna2, Lrrc75a, Cbs, C1galt1c1, Zfp511, Etv4, Abcf2, Arid2, Lin52, Rasal3, Nr2f6, Tbc1d5, Angptl1, Pgpep1, Serp1, Usp30, Slc37a2, Ubxn2b, Tnfaip8l1,
Enox2, Tmem68, Dnajc12, Mtnr1a, Brap, Rnf2, Ifi35, Atpsckmt, Tfrc, Alx1, Zbtb21, Hsph1, Patj, Septin7, Sesn2, Epha5, Osbpl9, Brd4, Tmem123, Fgd4, Cyth1, Phb2, Ska3, Rnf214, Nol7,
Six1, Nsun3, Zfp563, Tmem216, Naa80, Prelp, Nalf2, 4930507D05Rik, Klhl12, Snx11, Mat2b, Tmx2, Samhd1, Btaf1, Cldn8, Glra1, Glp1r, Prpf19, Unc79, Tdrd3, Zfp322a, Gfra4, Ezr, Rptor, Hjurp,
Cbl, Maea, Tyw1, Ptma, Ark2c, Klhdc1, Clec16a, Emp3, Fam98b, Nab2, Popdc3, Sft2d1, Ifrd1, Bmpr1a, Ears2, Plcxd1, Cnst, Ccn4, Pik3c2b, Adap2, Uqcr11, Eri2, Stag2, Med24, Tlk1,
Ret, N4bp2l1, Sv2b, Fbxo36, Nubp2, Tcaf2, Fkbpl, Osbpl10, Noc3l, Angptl4, Nlgn2, Adra1b, Cwc25, Nabp1, Vps9d1, Eps15l1, Chd7, Smarcd3, Apex2, Fam98a, Ifrd2, Ripk4, Shisa2, Fkbp2, Arhgap17
